Organism: Arabidopsis thaliana
Source: Plant Cistrome DAP-seq (O'Malley et al. 2016)
Assay: DAP-seq on native, methylated leaf genomic DNA
Peaks: 53
Target rule: peak summit from 1,000 bp upstream to 200 bp downstream of the gene start

Genes with a peak near their start (14):
CSLB02, SKIP1, AT2G11778, AT2G01023, AT1G60913, AT5G03180, GPAT1, AT2G09838, ACHT4, AT5G27850, PAT2, AT2G28680, AT3G55485, CPUORF47

Regulon: AT1G66420 binding targets
Family: GeBP
Product: DNA-binding storekeeper protein-related transcriptional regulator
GEO sample: GSM1925322
